Organism: Gallus gallus
Source: Gene Ontology annotations
Aspect: biological process
Evidence codes: IEA electronic annotation

Genes annotated directly (2):
- HIP1R (huntingtin interacting protein 1 related): involved in, IEA
- LRRK2 (leucine rich repeat kinase 2): involved in, IEA

GO term: positive regulation of mitochondrial outer membrane permeabilization involved in apoptotic signaling pathway
Any process that activates or increases the frequency, rate or extent of mitochondrial outer membrane permeabilization involved in apoptotic signaling pathway.
Identifier: GO:1901030
Synonyms: positive regulation of MOMP; up regulation of mitochondrial outer membrane permeabilization; up regulation of MOMP; up-regulation of mitochondrial outer membrane permeabilization; up-regulation of MOMP; upregulation of mitochondrial outer membrane permeabilization
Parent terms: is a positive regulation of organelle organization; is a positive regulation of mitochondrial membrane permeability; is a positive regulation of transport; is a regulation of mitochondrial outer membrane permeabilization involved in apoptotic signaling pathway
Regulates: positively regulates mitochondrial outer membrane permeabilization
